Fimbriae iModulon
Escherichia coli K-12 MG1655, iModulonDB, dataset modulome

Regulator: QseB+IHF+Lrp+H-NS
Function: Type 1 (mannose-sensitive) pili/fimbriae biosynthesis and secretion
Category: Extracellular Structures
Overlap with the known regulon: precision 100%, recall 100%
Method: independent component analysis of an RNA expression compendium
Expression variance explained: 0.28%

Member genes:
- fimA (b4314): type 1 fimbriae major subunit [Cell motility]
- fimI (b4315): putative fimbrial protein FimI [Cell motility]
- fimC (b4316): type 1 fimbriae periplasmic chaperone [Cell motility]
- fimD (b4317): type I fimbriae usher protein [Cell motility]
- fimF (b4318): type 1 fimbriae minor subunit FimF [Cell motility]
- fimG (b4319): type 1 fimbriae minor subunit FimG [Cell motility]
- fimH (b4320): type 1 fimbriae D-mannose specific adhesin [Cell motility]
